Organism: Homo sapiens
Source: miEAA, miRTarBase mature

microRNAs (42):
- hsa-miR-423-3p
- hsa-miR-4327
- hsa-miR-299-5p
- hsa-miR-636
- hsa-miR-3606-5p
- hsa-miR-520d-5p
- hsa-miR-330-3p
- hsa-miR-6885-3p
- hsa-miR-8079
- hsa-miR-122b-5p
- hsa-miR-876-3p
- hsa-miR-3140-3p
- hsa-miR-548aa
- hsa-miR-219a-5p
- hsa-miR-218-5p
- hsa-miR-508-3p
- hsa-miR-1287-5p
- hsa-miR-377-3p
- hsa-miR-548at-3p
- hsa-miR-548ap-3p
- hsa-miR-29a-3p
- hsa-miR-548as-3p
- hsa-miR-1185-2-3p
- hsa-miR-6766-3p
- hsa-miR-218-2-3p
- hsa-miR-5590-3p
- hsa-miR-6835-3p
- hsa-miR-548at-5p
- hsa-miR-561-3p
- hsa-miR-8062
- hsa-miR-548t-3p
- hsa-miR-921
- hsa-miR-146a-5p
- hsa-miR-548ay-3p
- hsa-miR-217-5p
- hsa-miR-3135b
- hsa-miR-142-5p
- hsa-miR-1245a
- hsa-miR-25-3p
- hsa-miR-4782-3p
- hsa-miR-4445-5p
- hsa-miR-524-5p

microRNA set: ROBO1
